GO term: negative regulation of cellular response to hypoxia
Species: Macaca mulatta
Database: Gene Ontology annotations
Description: Any process that stops, prevents or reduces the frequency, rate or extent of cellular response to hypoxia.
Identifier: GO:1900038
Synonyms: down regulation of cellular response to hypoxic stress; down regulation of cellular response to lowered oxygen tension; down-regulation of cellular response to hypoxic stress; down-regulation of cellular response to lowered oxygen tension; downregulation of cellular response to hypoxic stress; downregulation of cellular response to lowered oxygen tension
Parent terms: is a negative regulation of cellular process; is a negative regulation of response to stimulus; is a regulation of cellular response to hypoxia
Regulates: negatively regulates cellular response to hypoxia
Child terms with annotated genes: negative regulation of hypoxia-inducible factor-1alpha signaling pathway (1); negative regulation of hypoxia-induced intrinsic apoptotic signaling pathway (3)
Aspect: biological process
Evidence codes: IEA electronic annotation

Genes annotated directly (1):
- DDAH1 (dimethylarginine dimethylaminohydrolase 1): involved in, IEA

Further genes annotated to more specific terms (4):
TMBIM6 HYOU1 EGLN1 PINK1
